oxaloacetate metabolic process
Sus scrofa, Gene Ontology annotations

The chemical reactions and pathways involving oxaloacetate, the anion of oxobutanedioic acid, an important intermediate in metabolism, especially as a component of the TCA cycle.

Identifier: GO:0006107
Synonyms: oxaloacetate metabolism
Parent terms: is a dicarboxylic acid metabolic process
Aspect: biological process
Evidence codes: IBA biological aspect of ancestor; IDA direct assay; IEA electronic annotation

Genes annotated directly (7):
- ACLY (ATP citrate lyase): involved in, IEA
- FAHD1 (FAH domain containing oxaloacetate decarboxylase 1): involved in, IEA
- FAHD2A (fumarylacetoacetate hydrolase domain containing 2A): involved in, IEA
- PCK1 (phosphoenolpyruvate carboxykinase 1): involved in, IDA PMID:26792594; IEA
- MDH1 (malate dehydrogenase 1): involved in, IBA
- NIT2 (nitrilase family member 2): involved in, IBA
- MDH1B (malate dehydrogenase 1B): involved in, IBA
